Set: MP_ABNORMAL_SPLENOCYTE_MORPHOLOGY
Species: Mus musculus
Database: MSigDB 2026.2.Mm, Mammalian Phenotype Ontology
Description: any structural anomaly of a cell of the spleen
Exact source: MP:0009332

Members (58):
Akap13 Apc Asah1 Atm Bcl2l11 Blnk Bmf Bsg Btk C9orf72 Card11 Cd34 Crh Dclre1c Dido1 Esrra Fam210b Fas Flt3 Fnip1 Fos Gata1 Grk6 Ikzf1 Il2
Irf1 Klf13 Lcn2 Lep Lepr Lig4 Mfap2 Mtor Patz1 Paxx Pkn1 Pole3 Prkdc Procr Ptpn2 Rftn1 Rinl Rnf8 Sesn1 Stat5a Stat5b Tet2 Themis Tpx2 Trex1
Twsg1 Unc93b1 Usp21 Usp28 Was Zc3h12c Zeb1 Zfp36l2
